Pain, Splitting
Homo sapiens, DisGeNET, curated associations

UMLS: C0458257
Class: Sign or Symptom

Associated genes (49):
- ADM (adrenomedullin): score 0.30; CTD; 1 papers
- AKT1 (AKT serine/threonine kinase 1): score 0.30; CTD; 1 papers
- ALB (albumin): score 0.30; CTD; 1 papers
- AQP1 (aquaporin 1 (Colton blood group)): score 0.30; CTD; 1 papers
- AVP (arginine vasopressin): score 0.30; CTD; 2 papers
- BDKRB1 (bradykinin receptor B1): score 0.30; CTD; 1 papers
- BDKRB2 (bradykinin receptor B2): score 0.30; CTD; 1 papers
- CACNA2D1 (calcium voltage-gated channel auxiliary subunit alpha2delta 1): score 0.30; CTD; 1 papers
- CNR1 (cannabinoid receptor 1): score 0.30; CTD; 1 papers
- COMT (catechol-O-methyltransferase): score 0.30; CTD; 1 papers
- CRH (corticotropin releasing hormone): score 0.30; CTD; 1 papers
- CSF2 (colony stimulating factor 2): score 0.30; CTD; 1 papers
- CSF3 (colony stimulating factor 3): score 0.30; CTD; 3 papers
- DRD2 (dopamine receptor D2): score 0.30; CTD; 1 papers
- EDN1 (endothelin 1): score 0.30; CTD; 2 papers
- GCH1 (GTP cyclohydrolase 1): score 0.30; CTD; 1 papers
- GRIN1 (glutamate ionotropic receptor NMDA type subunit 1): score 0.30; CTD; 1 papers
- HCRT (hypocretin neuropeptide precursor): score 0.30; CTD; 1 papers
- HGF (hepatocyte growth factor): score 0.30; CTD; 1 papers
- NRG1 (neuregulin 1): score 0.30; CTD; 1 papers
- HOXD1 (homeobox D1): score 0.30; CTD; 1 papers
- HRH1 (histamine receptor H1): score 0.30; CTD; 2 papers
- HTR1A (5-hydroxytryptamine receptor 1A): score 0.30; CTD; 1 papers
- HTR7 (5-hydroxytryptamine receptor 7): score 0.30; CTD; 1 papers
- IFNA2 (interferon alpha 2): score 0.30; CTD; 1 papers
- IL1RN (interleukin 1 receptor antagonist): score 0.30; CTD; 1 papers
- IL2 (interleukin 2): score 0.30; CTD; 1 papers
- KNG1 (kininogen 1): score 0.30; CTD; 7 papers
- NPPA (natriuretic peptide A): score 0.30; CTD; 1 papers
- NPPB (natriuretic peptide B): score 0.30; CTD; 1 papers
- NPR1 (natriuretic peptide receptor 1): score 0.30; CTD; 1 papers
- NTSR1 (neurotensin receptor 1): score 0.30; CTD; 1 papers
- OPRK1 (opioid receptor kappa 1): score 0.30; CTD; 1 papers
- OXT (oxytocin/neurophysin I prepropeptide): score 0.30; CTD; 2 papers
- PDYN (prodynorphin): score 0.30; CTD; 2 papers
- PENK (proenkephalin): score 0.30; CTD; 1 papers
- PNOC (prepronociceptin): score 0.30; CTD; 1 papers
- POMC (proopiomelanocortin): score 0.30; CTD; 3 papers
- SLC9A1 (solute carrier family 9 member A1): score 0.30; CTD; 1 papers
- TAC1 (tachykinin precursor 1): score 0.30; CTD; 3 papers
- TNF (tumor necrosis factor): score 0.30; CTD; 2 papers
- TRH (thyrotropin releasing hormone): score 0.30; CTD; 1 papers
- VIP (vasoactive intestinal peptide): score 0.30; CTD; 1 papers
- TRPV1 (transient receptor potential cation channel subfamily V member 1): score 0.30; CTD; 4 papers
- TRPA1 (transient receptor potential cation channel subfamily A member 1): score 0.30; CTD; 1 papers
- HTR3B (5-hydroxytryptamine receptor 3B): score 0.30; CTD; 1 papers
- PROKR1 (prokineticin receptor 1): score 0.30; CTD; 1 papers
- PLCB1 (phospholipase C beta 1): score 0.30; CTD; 1 papers
- DISC1 (DISC1 scaffold protein): score 0.30; CTD; 1 papers
